Organism: Aspergillus nidulans FGSC A4
Source: Gene Ontology annotations
Aspect: molecular function
Evidence codes: IBA biological aspect of ancestor

Genes annotated directly (1):
- ANIA_06424 (uncharacterized protein): enables, IBA

Further genes annotated to more specific terms (12):
- alkB (oxidoreductase, 2OG-Fe(II) oxygenase family)
- ANIA_01060 (protein kdmA)
- ANIA_01901 (sterol 14-demethylase pdmA)
- ANIA_03349 (protein CYP659A1)
- ANIA_03951 (uncharacterized protein)
- ANIA_05025 (flavin monoamine oxidase family protein)
- ANIA_07782 (alpha-ketoglutarate-dependent dioxygenase AlkB family protein)
- ANIA_08211 (putative PHD transcription factor (Rum1))
- ANIA_08283 (sterol 14-demethylase cyp51B)
- ANIA_08438 (protein CYP658A1)
- aof2
- jhd1

GO term: demethylase activity
Catalysis of the removal of a methyl group from a substrate.
Identifier: GO:0032451
Parent terms: is a catalytic activity
Child terms with annotated genes: sterol 14-demethylase activity (4); DNA demethylase activity (2); oxidative RNA demethylase activity (1); protein demethylase activity (5)
